cerebral amyloid angiopathy
Xenopus tropicalis, Alliance of Genome Resources disease annotations

An amyloidosis where amyloid protein progressively deposits in cerebral blood vessel walls with subsequent degenerative vascular changes that usually result in spontaneous cerebral hemorrhage, ischemic lesions and progressive dementia.

Identifier: DOID:9246
Synonyms: amyloid angiopathy; Amyloidosis - cerebral; cerebral amyloid angiopathies; congophilic angiopathies; Congophilic Angiopathy; Dutch hereditary cerebral amyloid angiopathy
Parent terms: is a cerebral arterial disease; is a inherited metabolic disorder; is a amyloidosis
Child terms with annotated genes: CST3-related cerebral amyloid angiopathy (4); APP-related cerebral amyloid angiopathy (1); ITM2B-related cerebral amyloid angiopathy 1 (1); ITM2B-related cerebral amyloid angiopathy 2 (1)
Evidence codes: IEA electronic annotation

Associated genes (8):
- mme (membrane metalloendopeptidase): marker via orthology, IEA based on MME (Hsa)
- ccr2 (chemokine (C-C motif) receptor 2): marker via orthology, IEA based on CCR1 (Hsa)
- aoc3 (amine oxidase, copper containing 3): marker via orthology, IEA based on AOC3 (Hsa)
- itm2b (integral membrane protein 2B): implicated via orthology, IEA based on ITM2B (Hsa), Itm2b (Mmu)
- LOC100487834 (aquaporin-4): marker via orthology, IEA based on AQP4 (Hsa)
- aoc2 (amine oxidase, copper containing 2): marker via orthology, IEA based on AOC3 (Hsa)
- aqp4 (aquaporin 4): marker via orthology, IEA based on AQP4 (Hsa)
- app (amyloid beta precursor protein): implicated via orthology, IEA based on APP (Hsa)

Further genes annotated to more specific terms (3):
XB990108 LOC100498318 cst8
